chromatin remodeling
Dictyostelium discoideum, Gene Ontology annotations

A dynamic process of chromatin reorganization resulting in changes to chromatin structure. These changes allow DNA metabolic processes such as transcriptional regulation, DNA recombination, DNA repair, and DNA replication.

Identifier: GO:0006338
Synonyms: chromatin modeling; chromatin modelling; chromatin remodelling
Parent terms: is a chromatin organization
Child terms with annotated genes: nucleosome organization (17); epigenetic regulation of gene expression (45); transcription elongation-coupled chromatin remodeling (3); DNA repair-dependent chromatin remodeling (1)
Aspect: biological process
Evidence codes: IBA biological aspect of ancestor; IDA direct assay; IEA electronic annotation; IMP mutant phenotype; ISS sequence or structural similarity

Genes annotated directly (16):
- DDB_G0269000 (hypothetical protein): involved in, IEA; IBA
- H3b (histone H3): involved in, IDA (part of DDANAT:0000013; has input PR:000060190; has input PR:000060196; part of DDANAT:0000005; has input PR:000060190) PMID:33947439
- gcn5 (GCN5-related N-acetyltransferase): involved in, IBA; IEA
- ino80 (CHR group protein): acts upstream of or within, ISS | involved in, IBA; IEA
- H4b (histone H4): involved in, IDA (part of DDANAT:0000013; has input PR:000060200; has input PR:000060206; part of DDANAT:0000005; has input PR:000060200) PMID:33947439
- DDB_G0277033 (SWIRM domain-containing protein): acts upstream of or within, ISS
- rvb1 (AAA ATPase domain-containing protein): acts upstream of or within, ISS | involved in, IBA
- rvb2 (AAA ATPase domain-containing protein): acts upstream of or within, ISS | involved in, IBA
- DDB_G0279373 (CHE group protein): involved in, IEA; IBA
- arpD (actin related protein 4): acts upstream of or within, ISS | involved in, IBA
- DDB_G0293012 (CHR group protein): involved in, IMP PMID:28330902; IBA
- isw (ATP-dependent chromatin-remodelling factor): acts upstream of or within, ISS | involved in, IEA
- hira (TUP1-like enhancer of split): involved in, IEA; IBA
- H2AX (histone H2A): involved in, IDA (part of DDANAT:0000013; has input PR:000060202; part of DDANAT:0000005; has input PR:000060202; has input PR:000060203) PMID:33947439
- H4a (histone H4): involved in, IDA (part of DDANAT:0000013; has input PR:000060200; has input PR:000060206; part of DDANAT:0000005; has input PR:000060200) PMID:33947439
- H3a (histone H3): involved in, IDA (part of DDANAT:0000013; has input PR:000060187; has input PR:000060197; part of DDANAT:0000005; has input PR:000060187) PMID:33947439

Genes annotated directly: involved in, IBA (24):
- DDB_G0283565 (hypothetical protein)
- prmt1 (protein arginine methyltransferase)
- DDB_G0283859 (BRD group protein)
- DDB_G0271948 (YEATS family protein)
- DDB_G0291159 (hypothetical protein)
- DDB_G0277941 (WD40 repeat-containing protein)
- DDB_G0271982 (hypothetical protein)
- DDB_G0293512 (hypothetical protein)
- DDB_G0280177 (hypothetical protein)
- rbbB (ARID/BRIGHT DNA binding domain-containing protein)
- DDB_G0270170 (BRD family protein kinase)
- prmt2 (protein arginine methyltransferase)
- DDB_G0280705 (CHR group protein)
- DDB_G0275737 (hypothetical protein)
- DDB_G0293800 (BRD family protein kinase)
- DDB_G0275823 (hypothetical protein)
- arpF (actin related protein 6)
- DDB_G0272532 (hypothetical protein)
- DDB_G0274165 (hypothetical protein)
- DDB_G0276237 (hypothetical protein)
- arpE (actin related protein 5)
- rbbD (WD-40 repeat-containing protein)
- DDB_G0267638 (CHR group protein)
- DDB_G0280079 (SWIRM domain-containing protein)

Genes annotated directly: involved in, IEA (89):
bopA, DDB_G0267800, DDB_G0267804, DDB_G0267812, DDB_G0267828, DDB_G0267988, DDB_G0268158, DDB_G0268252, DDB_G0268280, DDB_G0268350, DDB_G0268386, DDB_G0269374, DDB_G0269402, DDB_G0269826, DDB_G0270632, DDB_G0271384, DDB_G0272194, DDB_G0273253, DDB_G0273393, DDB_G0273415, DDB_G0273549, DDB_G0273589, DDB_G0273591, DDB_G0275017, DDB_G0275189,
DDB_G0275591, DDB_G0275739, DDB_G0275835, DDB_G0276719, DDB_G0277111, DDB_G0277331, DDB_G0277495, DDB_G0277567, DDB_G0278681, DDB_G0278749, DDB_G0278829, DDB_G0279051, DDB_G0279347, DDB_G0279673, DDB_G0279699, DDB_G0279751, DDB_G0279755, DDB_G0280261, DDB_G0280845, DDB_G0281289, DDB_G0282155, DDB_G0282411, DDB_G0282711, DDB_G0283443, DDB_G0283499,
DDB_G0283545, DDB_G0284063, DDB_G0284097, DDB_G0284311, DDB_G0284961, DDB_G0285047, DDB_G0286295, DDB_G0286465, DDB_G0286807, DDB_G0287857, DDB_G0288227, DDB_G0288341, DDB_G0288495, DDB_G0288555, DDB_G0288693, DDB_G0288747, DDB_G0288965, DDB_G0289019, DDB_G0289303, DDB_G0290183, DDB_G0290977, DDB_G0291854, DDB_G0292140, DDB_G0292230, DDB_G0292454,
DDB_G0293050, DDB_G0293120, DDB_G0293612, DDB_G0294629, ercc6, fbl, hbx13, jcdG, med15, mybW, prmt5, sir2E, suvA, taf1

Further genes annotated to more specific terms (57):
- asf1 (anti-silencing protein 1)
- DDB_G0267556 (CHR group protein)
- DDB_G0268024 (histone deacetylase family protein)
- DDB_G0268132 (SET domain-containing protein)
- DDB_G0268224 (DDT domain-containing protein)
- DDB_G0268572 (hypothetical protein)
- DDB_G0269800 (hypothetical protein)
- DDB_G0270338 (histone deacetylase family protein)
- DDB_G0271052 (CHR group protein)
- DDB_G0271292 (NAP family protein)
- DDB_G0271754 (hypothetical protein)
- DDB_G0272054 (DUF1325 family protein)
- DDB_G0272460 (hypothetical protein)
- DDB_G0273237 (esterase/lipase/thioesterase domain-containing protein)
- DDB_G0273673 (esterase/lipase/thioesterase domain-containing protein)
- DDB_G0274269 (hypothetical protein)
- DDB_G0274483 (hypothetical protein)
- DDB_G0275159 (hypothetical protein)
- DDB_G0277369 (NAP family protein)
- DDB_G0278269 (NAP family protein)
- DDB_G0278761 (NF-X1-type zinc finger-containing protein)
- DDB_G0278945 (hypothetical protein)
- DDB_G0279267 (histone deacetylase family protein)
- DDB_G0280195 (FYVE-type zinc finger-containing protein)
- DDB_G0281521 (AAA ATPase domain-containing protein)
- DDB_G0283719 (DUF1740 family protein)
- DDB_G0283973 (hypothetical protein)
- DDB_G0284153 (hypothetical protein)
- DDB_G0284171 (CHR group protein)
- DDB_G0285205 (CHR group protein)
- DDB_G0287815 (hypothetical protein)
- DDB_G0290301 (hypothetical protein)
- DDB_G0292960 (hypothetical protein)
- DDB_G0293118 (hypothetical protein)
- DDB_G0293294 (hypothetical protein)
- DDB_G0294595 (MYND-type zinc finger-containing protein)
- dnmA (DNA -methyltransferase)
- dotA (DOT1 domain-containing protein)
- H1 (calmodulin-binding protein)
- H2Av1 (histone H2A domain-containing protein)
- H2Av2 (histone H2A domain-containing protein)
- H2Av3 (histone H2A domain-containing protein)
- H2AZ (histone H2A)
- H3c (histone H3)
- hcpA (HP1-like protein)
- hcpB (HP1-like protein)
- hcpC (HP1-like protein)
- nap1 (hypothetical protein)
- set1 (SET domain-containing protein)
- sir2A (NAD(+)-dependent deacetylase, silent information regulator protein family protein)
- sir2C (NAD(+)-dependent deacetylase, silent information regulator protein family protein)
- sir2D (NAD(+)-dependent deacetylase, silent information regulator protein family protein)
- spt16 (FACT complex subunit SPT16)
- spt4 (transcription initiation factor Spt4)
- spt6 (SH2 domain-containing protein)
- tra1 (PIKK family protein kinase)
- wdr5 (WD40 repeat-containing protein)
